GO term: glial cell-derived neurotrophic factor receptor binding
Species: Rattus norvegicus
Database: Gene Ontology annotations
Description: A growth factor that binds selectively and non-covalently to glial cell-derived neurotrophic factor receptors.
Identifier: GO:0030116
Parent terms: is a growth factor receptor binding
Aspect: molecular function
Evidence codes: IEA electronic annotation; IPI physical interaction

Genes annotated directly (4):
- Pspn (persephin): enables, IEA
- Artn (artemin): enables, IEA
- Nrtn (neurturin): enables, IEA
- Gdnf (glial cell derived neurotrophic factor): enables, IPI with Gfra1 PMID:10545102; IPI with Gfra1 PMID:15709767; IEA
